Organism: Homo sapiens
Source: Probes & Drugs

Targets (4):
- HPGD (15-hydroxyprostaglandin dehydrogenase): biochemical pActivity 4.5
- HSD17B10 (hydroxysteroid 17-beta dehydrogenase 10): biochemical pActivity 4.6
- KDM4E (lysine demethylase 4E): biochemical pActivity 5.0
- MAPT (microtubule associated protein tau): biochemical pActivity 4.6

Compound: BISSALICYL FUMARATE
